# clostridium

Organism: Homo sapiens
Source: Harmonizome dataset GeneRIF Biological Term Annotations
Set type: biological term
Association: gene-biological term associations from literature-supported statements describing functions of genes
Measurement: association by literature curation

Genes (36):
- APCS (amyloid P component, serum)
- ARHGDIA (Rho GDP dissociation inhibitor alpha)
- BAX (BCL2 associated X, apoptosis regulator)
- BCL2 (BCL2 apoptosis regulator)
- BCL2L1 (BCL2 like 1)
- CASP3 (caspase 3)
- CDC42 (cell division cycle 42)
- CLDN1 (claudin 1)
- CLDN14 (claudin 14)
- CLDN3 (claudin 3)
- CLDN4 (claudin 4)
- CLDN8 (claudin 8)
- COL1A1 (collagen type I alpha 1 chain)
- COL5A1 (collagen type V alpha 1 chain)
- CXCL12 (C-X-C motif chemokine ligand 12)
- CXCL8 (C-X-C motif chemokine ligand 8)
- DEFA1 (defensin alpha 1)
- DEFA3 (defensin alpha 3)
- DEFA5 (defensin alpha 5)
- DNM1 (dynamin 1)
- FKBP5 (FKBP prolyl isomerase 5)
- HIF1A (hypoxia inducible factor 1 subunit alpha)
- HSP90B1 (heat shock protein 90 beta family member 1)
- HSPA1A (heat shock protein family A (Hsp70) member 1A)
- HSPA1B (heat shock protein family A (Hsp70) member 1B)
- IL10 (interleukin 10)
- IL4 (interleukin 4)
- LSR (lipolysis stimulated lipoprotein receptor)
- MAPK1 (mitogen-activated protein kinase 1)
- MAPK3 (mitogen-activated protein kinase 3)
- RAC1 (Rac family small GTPase 1)
- RALA (RAS like proto-oncogene A)
- SLC11A1 (solute carrier family 11 member 1)
- SNAP25 (synaptosome associated protein 25)
- TLR4 (toll like receptor 4)
- TLR5 (toll like receptor 5)
